Organism: Mus musculus
Source: MSigDB 2026.2.Mm, GO biological process

Members (68):
Actn3, Adipoq, Adra1b, Ap2a1, C1qtnf12, C1qtnf3, Cbfa2t3, Clk2, Cltc, Cry1, Ddit4, Enpp1, Ep300, Erfe, Fbp1, Flcn, Gck, Gfpt1, Git1, Grb10, Gsk3b, Hdac4, Ier3, Il6, Inpp5k,
Ins1, Ins2, Kat2a, Lepr, Mir1a-1, Mir1a-2, Mst1, Mtch2, Mtcl2, Mup1, Mup11, Mup2, Mup3, Mup4, Mup5, Myog, Ncor1, Nr0b1, Nupr1, Obp2a, Pask, Pfkfb1, Pgp, Plek, Ppara,
Ppargc1a, Ppp1r3b, Ppp2ca, Prkaca, Prkag3, Prkg1, Serpina12, Sik1, Sirt6, Slc4a1, Smpd3, Stat3, Tcf7l2, Tgfb1, Tigar, Trim63, Usp7, Xpc

Set: GOBP_NEGATIVE_REGULATION_OF_CARBOHYDRATE_METABOLIC_PROCESS
negative regulation of carbohydrate metabolic process
Exact source: GO:0045912
